# Cell to cell adhesion signaling

Organism: Homo sapiens
Source: Enrichr library BioPlanet 2019
Set type: genes taking part in a curated pathway
Resource: https://tripod.nih.gov/bioplanet/

Genes (17):
CSK PTPN11 SRC VCL ACTN1 ACTN3 PECAM1 BCAR1 ACTN2 CTNNA3 PTK2 CTNNA2 PXN CTNNA1 CDH1 ACTA1 CTNNB1
